# GO0050656 3 phosphoadenosine 5 phosphosulfate binding

Organism: Homo sapiens
Source: miEAA, miRWalk GO mature

microRNAs (6):
- hsa-miR-26b-5p
- hsa-miR-215-5p
- hsa-miR-192-5p
- hsa-miR-335-5p
- hsa-miR-122-5p
- hsa-miR-615-3p
